TMEM203
Homo sapiens, miEAA, NPInter mature

microRNAs (11):
hsa-miR-101-3p, hsa-miR-1200, hsa-miR-182-3p, hsa-miR-2113, hsa-miR-221-3p, hsa-miR-361-3p, hsa-miR-4270, hsa-miR-4300, hsa-miR-4328, hsa-miR-619-3p, hsa-miR-920
